Gene list: Follistatin-like, N-terminal
Species: Homo sapiens
Database: Enrichr library InterPro Domains 2019
Set type: genes whose proteins contain a domain or belong to a family
Resource: https://www.ebi.ac.uk/interpro/

Genes (9):
SLIT1, SPARCL1, AGRN, SLIT2, FSTL3, FCGBP, SPARC, FST, FSTL1
